Organism: Dictyostelium discoideum
Source: Gene Ontology annotations
Aspect: molecular function
Evidence codes: IBA biological aspect of ancestor; IEA electronic annotation

Genes annotated directly (1):
- guaB: enables, IEA; IBA

GO term: IMP dehydrogenase activity
Catalysis of the reaction: inosine 5'-phosphate + NAD+ + H2O = xanthosine 5'-phosphate + NADH + H+.
Identifier: GO:0003938
Parent terms: is a oxidoreductase activity, acting on the CH-OH group of donors, NAD or NADP as acceptor
